Blood group deletion syndrome
Homo sapiens, DisGeNET, all sources

UMLS: C0398568
Class: Disease or Syndrome

Score 0.3 or more (1):
XK

Score below 0.1, mostly text-mined (6):
DMD, HTT, KEL, PIK3C2A, VPS13A, RN7SL263P
